microRNA set: GRB2
Species: Homo sapiens
Database: miEAA, miRTarBase mature

microRNAs (95):
- hsa-miR-100-5p
- hsa-miR-105-5p
- hsa-miR-124-3p
- hsa-miR-1255a
- hsa-miR-1255b-5p
- hsa-miR-1281
- hsa-miR-15a-5p
- hsa-miR-15b-5p
- hsa-miR-16-5p
- hsa-miR-18a-3p
- hsa-miR-1908-5p
- hsa-miR-1913
- hsa-miR-195-5p
- hsa-miR-200a-3p
- hsa-miR-2054
- hsa-miR-22-3p
- hsa-miR-221-5p
- hsa-miR-224-3p
- hsa-miR-27a-3p
- hsa-miR-3120-3p
- hsa-miR-3126-5p
- hsa-miR-3153
- hsa-miR-3155a
- hsa-miR-3155b
- hsa-miR-3173-3p
- hsa-miR-3194-3p
- hsa-miR-324-3p
- hsa-miR-329-3p
- hsa-miR-34a-5p
- hsa-miR-376c-3p
- hsa-miR-378a-3p
- hsa-miR-3915
- hsa-miR-3928-3p
- hsa-miR-3934-5p
- hsa-miR-411-5p
- hsa-miR-424-5p
- hsa-miR-4282
- hsa-miR-433-3p
- hsa-miR-4438
- hsa-miR-4510
- hsa-miR-4519
- hsa-miR-4632-3p
- hsa-miR-4706
- hsa-miR-4747-5p
- hsa-miR-4749-5p
- hsa-miR-4779
- hsa-miR-484
- hsa-miR-497-5p
- hsa-miR-5196-5p
- hsa-miR-5197-3p
- hsa-miR-522-3p
- hsa-miR-541-5p
- hsa-miR-545-3p
- hsa-miR-548ac
- hsa-miR-548ae-3p
- hsa-miR-548ah-3p
- hsa-miR-548aj-3p
- hsa-miR-548am-3p
- hsa-miR-548aq-3p
- hsa-miR-548bb-3p
- hsa-miR-548d-3p
- hsa-miR-548h-3p
- hsa-miR-548j-3p
- hsa-miR-548x-3p
- hsa-miR-548z
- hsa-miR-558
- hsa-miR-5586-3p
- hsa-miR-583
- hsa-miR-6077
- hsa-miR-6081
- hsa-miR-6127
- hsa-miR-6129
- hsa-miR-6130
- hsa-miR-6133
- hsa-miR-6165
- hsa-miR-660-3p
- hsa-miR-663a
- hsa-miR-6733-5p
- hsa-miR-6739-5p
- hsa-miR-6783-5p
- hsa-miR-6787-5p
- hsa-miR-6791-3p
- hsa-miR-6829-3p
- hsa-miR-6834-5p
- hsa-miR-6838-5p
- hsa-miR-6875-5p
- hsa-miR-6891-5p
- hsa-miR-7-5p
- hsa-miR-760
- hsa-miR-7853-5p
- hsa-miR-8073
- hsa-miR-92b-3p
- hsa-miR-93-5p
- hsa-miR-9500
- hsa-miR-96-3p
